Phenotype: Pedal edema
Species: Homo sapiens
Database: Human Phenotype Ontology gene annotations
Description: An abnormal accumulation of excess fluid in the lower extremity resulting in swelling of the feet and extending upward to the lower leg.
Identifier: HP:0010741
Synonyms: Edema of the lower limbs; Fluid accumulation in lower limbs; Leg edema; Leg oedema; Lower leg swelling; Oedema of the lower limbs
Parent terms: is a Edema; is a Abnormality of the lower limb
Child terms with annotated genes: Edema of the dorsum of feet (5); Bipedal edema (3)

Genes with this phenotype in their diseases (53):
- ACTC1 (actin alpha cardiac muscle 1): Atrial septal defect, ostium secundum type (ORPHA:99103, occasional)
- ALB (albumin): Congenital analbuminemia (ORPHA:86816, frequent)
- ALG8 (ALG8 alpha-1,3-glucosyltransferase): Isolated polycystic liver disease (ORPHA:2924, occasional)
- AP1S3 (adaptor related protein complex 1 subunit sigma 3): Generalized pustular psoriasis (ORPHA:247353, occasional)
- APC2 (APC regulator of Wnt signaling pathway 2): Sotos syndrome (ORPHA:821, occasional)
- ATP7B (ATPase copper transporting beta): Wilson disease (OMIM:277900, 2/2)
- ATRX (ATRX chromatin remodeler): Cushing disease (ORPHA:96253, very rare)
- BRAF (B-Raf proto-oncogene, serine/threonine kinase): Cushing disease (ORPHA:96253, very rare)
- CD4 (CD4 molecule): Whipple disease (ORPHA:3452, occasional)
- CDH23 (cadherin related 23): Cushing disease (ORPHA:96253, very rare)
- CITED2 (Cbp/p300 interacting transactivator with ED-rich tail 2): Atrial septal defect, ostium secundum type (ORPHA:99103, occasional)
- EIF2AK4 (eukaryotic translation initiation factor 2 alpha kinase 4): Pulmonary capillary hemangiomatosis (ORPHA:199241, frequent)
- EPHB4 (EPH receptor B4): Meige disease (ORPHA:90186, frequent)
- FIBP (FGF1 intracellular binding protein): tall stature-intellectual disability-renal anomalies syndrome (OMIM:617107, 1/1)
- FLT4 (fms related receptor tyrosine kinase 4): Milroy disease (ORPHA:79452, frequent)
- FN1 (fibronectin 1): Fibronectin glomerulopathy (ORPHA:84090, very frequent)
- GATA4 (GATA binding protein 4): Atrial septal defect, ostium secundum type (ORPHA:99103, occasional)
- GATA6 (GATA binding protein 6): Atrial septal defect, ostium secundum type (ORPHA:99103, occasional)
- GJC2 (gap junction protein gamma 2): GJC2-related late-onset primary lymphedema (ORPHA:568051, frequent)
- IKBKG (inhibitor of nuclear factor kappa B kinase regulatory subunit gamma): Hypohidrotic ectodermal dysplasia with immunodeficiency (ORPHA:98813, occasional)
- IL36RN (interleukin 36 receptor antagonist): Generalized pustular psoriasis (ORPHA:247353, occasional)
- IRF4 (interferon regulatory factor 4): Whipple disease (ORPHA:3452, occasional)
- LRP5 (LDL receptor related protein 5): Isolated polycystic liver disease (ORPHA:2924, occasional)
- MAGEL2 (MAGE family member L2): Prader-Willi syndrome due to maternal uniparental disomy of chromosome 15 (ORPHA:98754, occasional); Prader-Willi syndrome due to paternal deletion of 15q11q13 type 2 (ORPHA:177904, occasional); Prader-Willi syndrome due to paternal deletion of 15q11q13 type 1 (ORPHA:177901, occasional)
- MEFV (MEFV innate immunity regulator, pyrin): Familial Mediterranean fever (ORPHA:342, occasional)
- MKKS (MKKS centrosomal shuttling protein): McKusick-Kaufman syndrome (OMIM:236700)
- MYD88 (MYD88 innate immune signal transduction adaptor): Waldenström macroglobulinemia (ORPHA:33226, occasional)
- MYH6 (myosin heavy chain 6): Atrial septal defect, ostium secundum type (ORPHA:99103, occasional)
- MYH7 (myosin heavy chain 7): Ebstein malformation of the tricuspid valve (ORPHA:1880, occasional)
- NDN (necdin, MAGE family member): Prader-Willi syndrome due to maternal uniparental disomy of chromosome 15 (ORPHA:98754, occasional); Prader-Willi syndrome due to paternal deletion of 15q11q13 type 2 (ORPHA:177904, occasional); Prader-Willi syndrome due to paternal deletion of 15q11q13 type 1 (ORPHA:177901, occasional)
- NFKBIA (NFKB inhibitor alpha): Hypohidrotic ectodermal dysplasia with immunodeficiency (ORPHA:98813, occasional)
- NKX2-5 (NK2 homeobox 5): Atrial septal defect, ostium secundum type (ORPHA:99103, occasional)
- NR3C1 (nuclear receptor subfamily 3 group C member 1): Cushing disease (ORPHA:96253, very rare)
- NSD1 (nuclear receptor binding SET domain protein 1): Sotos syndrome (ORPHA:821, occasional)
- OCA2 (OCA2 melanosomal transmembrane protein): Prader-Willi syndrome due to maternal uniparental disomy of chromosome 15 (ORPHA:98754, occasional); Prader-Willi syndrome due to paternal deletion of 15q11q13 type 2 (ORPHA:177904, occasional); Prader-Willi syndrome due to paternal deletion of 15q11q13 type 1 (ORPHA:177901, occasional)
- PLD4 (phospholipase D family member 4): Systemic Lupus Erythematosus 18 (OMIM:621369, 1/1)
- PRKAR1A (protein kinase cAMP-dependent type I regulatory subunit alpha): Familial atrial myxoma (ORPHA:615, occasional)
- PRKCSH (PRKCSH beta subunit of glucosidase II): Isolated polycystic liver disease (ORPHA:2924, occasional)
- SCN10A (sodium voltage-gated channel alpha subunit 10): Primary erythromelalgia (ORPHA:90026, occasional)
- SCN11A (sodium voltage-gated channel alpha subunit 11): Primary erythromelalgia (ORPHA:90026, occasional)
- SCN9A (sodium voltage-gated channel alpha subunit 9): Primary erythromelalgia (ORPHA:90026, occasional)
- SEC63 (SEC63 protein translocation regulator): Isolated polycystic liver disease (ORPHA:2924, occasional)
- SNRPN (small nuclear ribonucleoprotein polypeptide N): Prader-Willi syndrome due to maternal uniparental disomy of chromosome 15 (ORPHA:98754, occasional); Prader-Willi syndrome due to paternal deletion of 15q11q13 type 2 (ORPHA:177904, occasional); Prader-Willi syndrome due to paternal deletion of 15q11q13 type 1 (ORPHA:177901, occasional)
- TBX20 (T-box transcription factor 20): Atrial septal defect, ostium secundum type (ORPHA:99103, occasional)
- TIE1 (tyrosine kinase with immunoglobulin like and EGF like domains 1): lymphatic malformation 11 (OMIM:619401, 4/4)
- TLL1 (tolloid like 1): Atrial septal defect, ostium secundum type (ORPHA:99103, occasional)
- TNXB (tenascin XB): Classical-like Ehlers-Danlos syndrome type 1 (ORPHA:230839, occasional)
- TP53 (tumor protein p53): Cushing disease (ORPHA:96253, very rare)
- TRAF7 (TNF receptor associated factor 7): cardiac, facial, and digital anomalies with developmental delay (OMIM:618164, 3/42)
- USP48 (ubiquitin specific peptidase 48): Cushing disease (ORPHA:96253, very rare)
- USP8 (ubiquitin specific peptidase 8): Cushing disease (ORPHA:96253, very rare)
- VEGFC (vascular endothelial growth factor C): lymphatic malformation 4 (OMIM:615907, 4/7)
- ZNHIT3 (zinc finger HIT-type containing 3): PEHO syndrome (ORPHA:2836, frequent)

Further genes annotated to more specific terms (7):
CALR F5 JAK2 PLAA RBM8A RNF13 TGM1
